Organism: Homo sapiens
Source: CellMarker 2.0
Tissue: Blood
Condition: normal

Marker genes (1):
- NCAM1 (neural cell adhesion molecule 1): reported as CD56; experiment (PMID 30953609)

Cell type: Regulatory natural killer cell, Blood
Papers: Partial remission and early stages of pediatric type 1 diabetes display immunoregulatory changes. A pilot study. Translational research : the journal of laboratory and clinical medicine 2019 (PMID 30953609)
